Halobacterium sp. AS7092: curated Gene Ontology annotations
Source: UniProt-GOA
Evidence codes: IDA direct assay

extracellular region (cellular component, GO:0005576)
- proC8 (Pre-protein-C8): located in, IDA PMID:12811620

defense response to bacterium (biological process, GO:0042742)
- proC8: involved in, IDA PMID:12811620
